Organism: Mus musculus
Source: TFLink, small- and large-scale evidence

Targets (1):
Ins2

Transcription factor: Glis2 (GLIS family zinc finger 2)
